Transcription factor: ZNF729 (zinc finger protein 729)
Species: Homo sapiens
Database: ChEA3 tissue library, retina
Content: genes co-expressed with the factor in samples of this tissue

Co-expressed genes (300):
TPH1, TFF1, AP1B1P2, RP11-304C16.2, SPRR2F, ATP5F1BP1, RAC1P9, C2orf69P1, OR6M3P, SPATA31E1, OR4D5, AC079305.5, RP6-29D12.3, RP11-304C16.3, LHX8, TPRX1, RP11-451J24.1, ZNF676, RPS15AP25, VDAC1P10, RP11-347C18.1, PGAM1P2, RP11-249C24.12, RP3-406A7.1, RPS15AP9,
RP11-543E8.2, RPL7P5, RP11-329A14.2, RP11-759L5.2, ATP5PBP7, ZNF723, MTND4LP21, RPS23P7, RP11-408E1.1, VN1R76P, RP11-438F14.10, POTEJ, RP11-1180F24.3, FRG1, RPL34P33, RP11-301G21.1, CYCSP48, BRWD1P1, AC099535.4, OR10G9, RPSAP28, ASS1P6, AC068137.13, RP11-28P17.3, ZNF680P1,
AC108039.1, AC006445.6, AC011155.1, RP11-672L10.5, TMEM225, CCNQP2, SNRPGP8, RP11-147K6.2, RP11-524L6.2, BIRC8, AC092170.1, SLC25A5P8, COX5BP1, ARL2BPP2, RP11-392C20.1, RP11-983C2.1, TNPO1P2, OR13H1, C1DP2, RP11-538P18.1, RAD23BP2, RP11-352B15.5, RP4-580O19.2, TRIM34, RP11-315O8.1,
ARL6IP1P1, RPS4XP17, AC114755.4, RP11-571E6.1, RP3-352A20.1, XTBD1P1, AC004920.2, ATP5MC2P1, CTD-3093M3.1, BNIP3P36, RPS8P3, KRT89P, AC010492.2, RPL36AP6, TOMM20P2, MTCL1P1, GAPDHP51, ZNF98, RPS17P11, RPL19P14, MNX1, IMPDH1P11, OR10G8, PPEF1, SDC4P,
ST6GALNAC5, CCNQP3, RP4-803A2.1, ATP6V1E1P1, CTC-661I16.2, RP11-967K21.2, RPS4XP21, RPL21P6, IGLVI-20, RARRES2P10, RP11-299H22.4, TUBB4BP5, VN1R69P, KCNT2, MT1P3, AC087651.1, AGGF1P7, RP11-275A14.1, AC002523.1, INSM2, GS1-466O4.5, RARRES2P7, AC092573.2, RP6-218J18.2, RP5-1050K3.3,
MTRNR2L13, RP13-75G22.1, RP1-146I3.1, RP11-129H15.4, RP11-59O2.1, GPLD1, AC079112.1, PRPS1P1, KB-1205A7.1, TBCAP1, TRPC5OS, CENPF, RPL36AP35, OR10G4, SGCD, RPSAP23, LHX5, RP11-101B14.1, RP11-107C16.2, TUBB4BP7, CTB-56J15.1, AC104389.31, PPP6R2P1, MSH6, RP11-313E4.1,
C2orf69P2, ZFYVE9P1, RPSAP31, AMY1A, ZNF679, OR2T10, OR2G6, RP11-204K16.1, WDFY2, RP11-26F2.2, RP1-50A13.1, ZNF257, RP11-716A19.3, ELOVL2, OR10S1, QRFPR, RP11-1217F2.1, RPS7P6, VDAC1P2, BNIP3P30, GAPDHP54, IGDCC3, RPL17P51, PTMAP8, MSH2,
OR1AA1P, FANCL, EIF5P1, RP11-369J21.11, RP11-472F19.1, TAF1B, RP13-177J6.3, SLC2A2, ALDH7A1P3, CTC-308K20.4, GAPDHP63, RP11-92C4.4, RP11-109P14.8, RP1-101G11.2, AC009502.1, RP1-154J13.2, CTA-714B7.4, DUXAP6, CTSL3P, RP11-166J22.1, DEK, AC000077.2, RP5-837J1.1, MTRNR2L3, RP13-347D8.1,
MCM3, CTB-23I7.2, HSPA1B, CHCHD3P1, RP11-369G6.2, AKAP13, RP1-136J15.5, RP11-3J11.1, RP11-467N20.7, NPM1P43, ZNF99, KCNS2, CPSF3, AMYP1, DHX57, LRFN2, RP4-724P12.1, HELLS, KIAA1586, TP53TG3HP, CDV3P1, NF1P3, UBBP1, RP11-305L7.5, RP1-154J13.3,
RP11-560G2.2, RP11-76H14.5, RPLP1P11, CTB-158E9.2, P2RY10BP, ZNF560, AGL, SUCLA2P3, ZNF730, MYH10, RP11-763B22.7, COX11P1, ATL2, NOS1AP, CDKAL1, OR5AW1P, RP11-373A6.1, SUMO1P2, NF1P12, GAPDHP46, ZPLD1, MRM3P2, RP11-183C12.1, RP11-481K9.4, JARID2,
HLA-DRB8, TTN, EYA2, KRT18P6, RP11-416L21.2, RPL17P20, CTD-2538A21.1, TEX14, UBBP4, PCDHA1, PIN4P1, VTA1P2, ATG16L2, RP11-963H1.1, GVINP2, TEX15, RP5-945F2.1, SNX6P1, FTH1P5, SRPK1, RP11-343B5.1, ISL2, TBC1D3F, LA16C-3G11.7, RP11-1217F2.22,
AC017079.3, ZNF728, MRS2, CDC5L, KCNK12, ZNF625, FAM135B, RPL10L, SALL1, GJA6P, EEF1A1P27, ZNF208, RP11-145O15.2, FANCE, ZNF451, BLM, SLC44A1, NUP153, SMYD3, GCFC2, H4C3, CCNQP1, DUXB, GMNN, PCDHB5
